UNC4203
Homo sapiens, Probes & Drugs

Targets (11):
- AXL (AXL receptor tyrosine kinase): inhibitor; biochemical pActivity 7.4; cellular pActivity 7.0
- MAP4K4 (mitogen-activated protein kinase kinase kinase kinase 4): cellular pActivity 8.57
- MELK (maternal embryonic leucine zipper kinase): biochemical pActivity 8.64
- NTRK2 (neurotrophic receptor tyrosine kinase 2): cellular pActivity 7.61
- FLT3 (fms related receptor tyrosine kinase 3): inhibitor; biochemical pActivity 7.79; cellular pActivity 7.88
- NTRK3 (neurotrophic receptor tyrosine kinase 3): biochemical pActivity 8.08; cellular pActivity 8.08
- TYRO3 (TYRO3 protein tyrosine kinase): inhibitor; biochemical pActivity 8.41; cellular pActivity 8.51
- SLK (STE20 like kinase): biochemical pActivity 7.33
- TNIK (TRAF2 and NCK interacting kinase): cellular pActivity 8.24
- MERTK (MER proto-oncogene, tyrosine kinase): inhibitor; biochemical pActivity 9.37; cellular pActivity 8.54
- NTRK1 (neurotrophic receptor tyrosine kinase 1): biochemical pActivity 8.44; cellular pActivity 8.44
